Organism: Homo sapiens
Source: Enrichr library Rummagene transcription factors
Set type: gene sets mined from supplementary tables of open-access papers
Resource: https://rummagene.com/

Genes (311):
ABCA8 ACP7 ACSL5 ACTB ACTBL2 ACTL7B ADAM19 ADAP1 ADCY8 ADGRL4 ADORA2B AFAP1 AGO2 AKAP12 AKR1E2 AMN1 ANGPT4 ANGPTL2 ANKRD13D ANTXR2 ANXA10 ANXA5 APBB2 AREG ARHGAP12
ARHGAP27 ASAP1 ASAP2 ASB2 ASB4 ASB7 ATG7 ATOX1 ATP6V0A4 AXL BAIAP2L1 BCAR1 BCL10 BCL2L1 BDNF BMP4 BMPER BOLA3 CACNG6 CAMK2B CAPZA2 CCDC71L CCN4 CCNL1 CD22
CDC14B CDC14C CDC42BPG CDC42EP4 CDC42SE1 CDH6 CDKAL1 CDKN2A CDKN2B CFLAR CITED4 CLDN2 CLEC3B CLSTN2 CLTC CMTM7 COL13A1 COL22A1 COLGALT2 CTSB CUL2 CYB5B DAPL1 DCBLD2 DCN
DCTD DDR1 DGKB DHRS3 DKK1 DLC1 DLK1 DLX2 DNAAF2 DPY19L1 DRD1 DUSP5 DUSP6 EBNA1BP2 EGFR EGLN3 EHF ELP4 EPHA2 ERCC1 ERRFI1 ETV4 EVPL F3 FAM107B
FAM3C FAR2 FAT1 FERMT1 FGF1 FNDC3B FOXD1 FOXG1 FOXQ1 FRMD3 FST FSTL5 GALNT5 GCNT4 GDNF GGA1 GPX1 GRB10 GRM3 HAO1 HAS2 HDGFL1 HES1 HIF3A HMGA2
HS3ST1 HS3ST3A1 IER2 IER3 IGSF6 IKZF2 IL10 IL17RD IL1B INTU IPO8 IQCJ IRAG1 ITGA2 ITGB1 ITGB5 ITPRID2 IZUMO1R JAG1 KCND2 KCNF1 KCNMA1 KIAA0040 KLF4 KLK5
LAMB1 LCOR LDLR LIF LRATD2 LTBP2 MACROD2 MALL MALSU1 MAP3K7CL MAPK13 MCM7 MERTK METTL5 MFHAS1 MLLT6 MOSMO MPZL1 MROH6 MRPL15 MRPS16 MSRB3 MTAP MTHFD1L MTMR2
MUC2 MUSK NABP1 NAIF1 NCKAP5 NCOR2 NFATC2 NKX2-3 NPAS2 NR1H2 NR2F2 NRP1 NT5E NTM NTMT1 NTNG1 NTSR1 ODC1 OR1D2 OR1D4 OR1D5 OXA1L OXR1 PADI1 PADI3
PCMTD2 PDE12 PDE1C PDE8A PHLDA1 PITPNC1 PLCXD2 PLEK2 PLEKHG2 PLIN3 PMAIP1 PMEPA1 POU2F2 PPP1R18 PPP2R2D PRF1 PRIM2 PRKAR1A PRSS1 PRSS2 PRSS3 PRSS3P2 PTPN12 PTPN3 PXN
RAD51AP2 RAP2B RBFOX1 RBMS2 RBPJ REN RIN2 RNF43 RP1 RPE65 RPS26 RPS26P11 S100G SALL1 SAT1 SCAND1 SEMA3A SEMA3C SEMA3D SERP2 SERPINE1 SFSWAP SGIP1 SHH SIGLEC15
SLC14A1 SLC15A2 SLC25A37 SLC27A3 SLC38A4 SLC45A1 SLC4A3 SMAD3 SMURF2 SOCS3 SORCS1 SOX9 SPP2 SPRY4 SRGAP1 SSH1 ST3GAL1 ST3GAL4 STN1 SUSD2 SYCP2 TANGO6 TBC1D19 TBC1D32 TCF7L2
TEAD1 TENM4 TERF2 TEX10 TGFBR2 THBS2 THSD4 TICAM1 TMEM17 TMEM18 TMEM200A TMEM255B TNFAIP3 TNFRSF12A TNFSF8 TNPO3 TNRC18 TNS4 TOP1 TRIB1 TRIM55 TRPM8 TSEN2 TXK UBE2E2
UPP1 VEGFC VMP1 WNT11 WNT7A WNT7B WWTR1 ZFP36L1 ZNF281 ZPLD1 ZSCAN20

Gene set: PMC5578490-pgen.1006879.s020.xlsx-ETV1 ChiP Pks Tags txt-Gene Name ETV1
Study: PMC5578490
